CSRNP2 (cysteine and serine rich nuclear protein 2)
Homo sapiens, ChEA3 tissue library, innate immunity

Content: genes co-expressed with the factor in samples of this tissue

Co-expressed genes (300):
PPP2CB, WASL, ZCCHC14, SPAG9, DNAJC6, MAP4K4, MAP4K5, SESTD1, UBE2H, FERMT2, SEMA3A, BMPR2, FMR1, TRIM36, CCDC82, FAM219A, RAB12, LHFPL6, NAV2, SAMD8, BASP1, GPRIN1, UNC5C, KHDRBS3, MDGA1,
TNIK, KRAS, ARMCX1, RP5-1187M17.10, NECTIN3, GPR161, FAM3C, RIMKLB, AKT3, FBXO11, PTPRA, PTP4A1, TJP1, SLC22A23, TSC22D2, RNF11, FZD7, ITGB8, WDR47, SMAD1, TANC1, RAB22A, GAREM1, JAG1, PRKCI,
CACHD1, LRFN5, ZKSCAN2, MFAP1, RNF144A, RCN1, ARHGAP21, CAMSAP2, GOLGA4, NEDD4L, HSPA13, DIP2C, PAM, FAM171B, ABHD17C, MN1, C1orf198, HSPA12A, GLIS3, DLG5, GSK3B, DUSP8, RUFY3, RDX, CLIP2,
PGAP1, WLS, MAGI3, KIF1B, PEG3, CDC42BPB, MTURN, SUCO, PGM2L1, TRIM9, KIF3C, AK4, GDAP1, NCKAP1, SMARCA1, PCDH17, KIF5A, LRCH2, RSF1, PAFAH1B1, SYT11, KCTD3, MEX3D, CASK, BOC,
LRIG1, GOLM1, PCDHGB6, LRP4, KIF1A, DYNC1H1, ROBO1, CPEB2, TOX3, ENAH, PNMA2, NYAP1, RAB6B, BSN, VIM, SMIM13, TMEM200C, CDC42BPA, EFNB2, SERINC1, L1CAM, ZFP28, TUBB2A, KIF5C, TRPC1,
TMEM178B, B4GALT4, GLI3, C14orf132, PTPN21, DDR1, DPYSL3, YES1, ZNF711, DZIP1, ZRANB1, SCN3A, PCDHGB7, AGAP1, PTPRF, LLGL1, ZNF536, SGCB, NXN, TMEM47, MID1, PRICKLE2, ARHGAP39, KAZN, SORBS1,
DAB2IP, CSRP2, CADM2, FAM184A, TRO, SH3BGRL2, NBEA, CLIP3, SEPTIN3, PAX3, SOX9, PCDH7, PCDHA6, NACAD, PHF2, PARD3, MEIS3, PCDHB10, DPYSL4, PCDHB2, EPB41L5, HABP4, TXNDC16, SDK1, SV2A,
LRRC4C, RIMS4, FUBP3, NEO1, ZIC3, ANK2, SYT13, UBE2QL1, GAB1, GPRASP2, ST8SIA2, NRXN2, IGDCC4, XKR7, LNX1, MYH10, ZMYND11, NOL4, PRKAB2, LRP6, LAMA2, MAGI1, MAP6, WASF3, RABGAP1,
SNAP91, MPP2, YAP1, NOS1AP, PCDH10, FGFR1, STOX2, TLE1, RTN4, C22orf23, NOVA2, UNC5D, KDM5B, IRS1, TMEFF1, CTNND2, ASXL3, CHST3, RP3-403A15.5, SAMD4A, MARCHF5, SLAIN1, KLHDC10, VAT1L, PGAP4,
MAP2, FAXC, WNT3, VANGL2, TRIM2, ADGRB3, DISP3, NCAM2, CXADR, NMNAT2, DCLK1, ZIC1, ADGRL3, CNN3, JAM2, AFDN, NRCAM, MLF1, VAPB, MLLT11, ADGRL2, RND3, LARP6, TNFAIP1, APP,
NAP1L3, KIAA1549L, ADCY1, SLC8A3, FNBP1L, TCEAL7, GUCY1A2, TENM3, DCX, SOX2, PCDHB5, DYNC1LI2, RBFOX2, ID4, DCHS1, RASSF8, SCRN1, EFNB3, PCDHGB4, ELMOD1, ADCY5, PSD2, GNAI1, KIF3A, PDZRN3,
GPRASP1, MAP1B, MPDZ, POU3F3, BRSK1, ARFGEF3, SOX11, ZIC4, TCAF1, NUDT10, PTPRD, ARMCX2, BRMS1L, LCA5, BCL9, DLG2, PLXNA2, NKAIN1, USP31, TFAP2B, PNMA1, GRIA4, LIFR, SEMA6A, KIF21A
